# kinesin II complex

Organism: Gallus gallus
Source: Gene Ontology annotations
Aspect: cellular component
Evidence codes: IEA electronic annotation

A complex consisting of two distinct motor subunits that form a heterodimer complexed with a third non-motor accessory subunit, the kinesin associated protein or KAP; the KIF3 heterodimer interacts via its C-terminal portion with KAP, which is thought to regulate the binding of the motor to cargo membranes.

Genes annotated directly (1):
- KIF3A (kinesin family member 3A): part of, IEA

Identifier: GO:0016939
Parent terms: is a kinesin complex
